microRNA set: cellular response to gamma radiation (GO:0071480)
Species: Homo sapiens
Database: miEAA, GO Annotations indirect mature

microRNAs (604):
hsa-let-7a-3p hsa-let-7a-5p hsa-let-7b-3p hsa-let-7b-5p hsa-let-7c-5p hsa-let-7f-1-3p hsa-let-7f-2-3p hsa-let-7f-5p hsa-miR-100-5p hsa-miR-101-3p hsa-miR-101-5p hsa-miR-106a-5p hsa-miR-106b-5p hsa-miR-10a-3p hsa-miR-10a-5p hsa-miR-10b-5p hsa-miR-1182 hsa-miR-1184 hsa-miR-1185-1-3p hsa-miR-1185-2-3p hsa-miR-1199-3p hsa-miR-1207-5p hsa-miR-1225-3p hsa-miR-1228-3p hsa-miR-1228-5p
hsa-miR-1233-3p hsa-miR-1233-5p hsa-miR-124-3p hsa-miR-1247-3p hsa-miR-1249-5p hsa-miR-1252-5p hsa-miR-1255a hsa-miR-1255b-5p hsa-miR-125a-5p hsa-miR-125b-1-3p hsa-miR-125b-5p hsa-miR-1264 hsa-miR-1268a hsa-miR-1268b hsa-miR-127-5p hsa-miR-1270 hsa-miR-1273h-3p hsa-miR-1273h-5p hsa-miR-1278 hsa-miR-1279 hsa-miR-128-3p hsa-miR-1285-3p hsa-miR-1295b-3p hsa-miR-1296-3p hsa-miR-1296-5p
hsa-miR-1297 hsa-miR-1305 hsa-miR-1306-5p hsa-miR-130b-3p hsa-miR-130b-5p hsa-miR-1322 hsa-miR-1324 hsa-miR-1343-5p hsa-miR-137-3p hsa-miR-138-2-3p hsa-miR-138-5p hsa-miR-139-5p hsa-miR-140-3p hsa-miR-141-3p hsa-miR-143-3p hsa-miR-143-5p hsa-miR-144-3p hsa-miR-145-5p hsa-miR-1468-3p hsa-miR-146b-3p hsa-miR-1470 hsa-miR-149-3p hsa-miR-150-3p hsa-miR-150-5p hsa-miR-151a-5p
hsa-miR-1538 hsa-miR-155-3p hsa-miR-155-5p hsa-miR-15a-5p hsa-miR-15b-5p hsa-miR-16-5p hsa-miR-17-5p hsa-miR-181a-5p hsa-miR-181b-5p hsa-miR-181c-5p hsa-miR-181d-5p hsa-miR-1827 hsa-miR-185-3p hsa-miR-185-5p hsa-miR-186-3p hsa-miR-18a-3p hsa-miR-18a-5p hsa-miR-18b-5p hsa-miR-1908-3p hsa-miR-1909-3p hsa-miR-1910-3p hsa-miR-1911-3p hsa-miR-1913 hsa-miR-1915-3p hsa-miR-192-3p
hsa-miR-193b-3p hsa-miR-194-3p hsa-miR-195-5p hsa-miR-196a-3p hsa-miR-1972 hsa-miR-199a-3p hsa-miR-19a-3p hsa-miR-19b-3p hsa-miR-200a-3p hsa-miR-200c-5p hsa-miR-202-3p hsa-miR-203a-3p hsa-miR-204-5p hsa-miR-205-3p hsa-miR-2052 hsa-miR-208a-3p hsa-miR-208b-3p hsa-miR-20a-5p hsa-miR-20b-5p hsa-miR-210-5p hsa-miR-211-5p hsa-miR-2110 hsa-miR-2113 hsa-miR-2115-3p hsa-miR-214-3p
hsa-miR-214-5p hsa-miR-216a-3p hsa-miR-216b-5p hsa-miR-218-2-3p hsa-miR-218-5p hsa-miR-219b-3p hsa-miR-221-3p hsa-miR-222-3p hsa-miR-223-3p hsa-miR-224-3p hsa-miR-224-5p hsa-miR-2355-5p hsa-miR-23b-3p hsa-miR-24-3p hsa-miR-2467-3p hsa-miR-25-3p hsa-miR-2682-5p hsa-miR-26a-1-3p hsa-miR-26a-5p hsa-miR-26b-5p hsa-miR-27a-3p hsa-miR-28-3p hsa-miR-28-5p hsa-miR-2909 hsa-miR-29a-3p
hsa-miR-29b-1-5p hsa-miR-29b-3p hsa-miR-29c-3p hsa-miR-300 hsa-miR-302f hsa-miR-3065-5p hsa-miR-30a-5p hsa-miR-30b-3p hsa-miR-30b-5p hsa-miR-30c-5p hsa-miR-30d-5p hsa-miR-30e-5p hsa-miR-31-5p hsa-miR-3117-5p hsa-miR-3120-3p hsa-miR-3121-3p hsa-miR-3125 hsa-miR-3127-5p hsa-miR-3133 hsa-miR-3136-3p hsa-miR-3144-3p hsa-miR-3145-5p hsa-miR-3150a-3p hsa-miR-3156-5p hsa-miR-3158-3p
hsa-miR-3159 hsa-miR-3165 hsa-miR-3166 hsa-miR-3173-3p hsa-miR-3173-5p hsa-miR-3175 hsa-miR-3185 hsa-miR-3190-5p hsa-miR-32-5p hsa-miR-324-3p hsa-miR-324-5p hsa-miR-326 hsa-miR-329-3p hsa-miR-329-5p hsa-miR-330-3p hsa-miR-331-3p hsa-miR-335-3p hsa-miR-335-5p hsa-miR-339-5p hsa-miR-340-5p hsa-miR-342-3p hsa-miR-342-5p hsa-miR-34a-5p hsa-miR-34b-5p hsa-miR-3529-3p
hsa-miR-3606-5p hsa-miR-3609 hsa-miR-361-5p hsa-miR-3612 hsa-miR-3614-5p hsa-miR-3617-3p hsa-miR-3617-5p hsa-miR-362-3p hsa-miR-3620-3p hsa-miR-3621 hsa-miR-3622a-5p hsa-miR-363-3p hsa-miR-3658 hsa-miR-3662 hsa-miR-3664-5p hsa-miR-367-3p hsa-miR-3679-3p hsa-miR-3681-3p hsa-miR-3689a-3p hsa-miR-3689b-3p hsa-miR-3689c hsa-miR-3692-3p hsa-miR-374a-5p hsa-miR-375-3p hsa-miR-376c-3p
hsa-miR-377-3p hsa-miR-378a-5p hsa-miR-381-3p hsa-miR-383-5p hsa-miR-3916 hsa-miR-3919 hsa-miR-3926 hsa-miR-3927-5p hsa-miR-3928-3p hsa-miR-3929 hsa-miR-3943 hsa-miR-3944-5p hsa-miR-410-3p hsa-miR-421 hsa-miR-423-3p hsa-miR-424-3p hsa-miR-425-5p hsa-miR-4262 hsa-miR-4266 hsa-miR-4269 hsa-miR-4271 hsa-miR-4272 hsa-miR-4276 hsa-miR-4282 hsa-miR-4286
hsa-miR-4292 hsa-miR-4306 hsa-miR-4307 hsa-miR-4310 hsa-miR-4311 hsa-miR-432-5p hsa-miR-4423-3p hsa-miR-4433a-3p hsa-miR-4433b-3p hsa-miR-4434 hsa-miR-4436b-3p hsa-miR-4438 hsa-miR-4446-3p hsa-miR-4454 hsa-miR-4464 hsa-miR-4465 hsa-miR-4467 hsa-miR-4469 hsa-miR-4470 hsa-miR-4476 hsa-miR-4478 hsa-miR-4486 hsa-miR-4492 hsa-miR-4494 hsa-miR-4498
hsa-miR-4499 hsa-miR-449c-5p hsa-miR-4504 hsa-miR-4510 hsa-miR-4514 hsa-miR-4516 hsa-miR-4524a-3p hsa-miR-4524b-3p hsa-miR-4528 hsa-miR-4531 hsa-miR-4533 hsa-miR-4537 hsa-miR-454-3p hsa-miR-4632-3p hsa-miR-4632-5p hsa-miR-4635 hsa-miR-4639-5p hsa-miR-4644 hsa-miR-4649-3p hsa-miR-4649-5p hsa-miR-4650-5p hsa-miR-4651 hsa-miR-4666a-3p hsa-miR-4667-3p hsa-miR-4682
hsa-miR-4683 hsa-miR-4692 hsa-miR-4694-3p hsa-miR-4695-3p hsa-miR-4695-5p hsa-miR-4697-3p hsa-miR-4709-3p hsa-miR-4711-3p hsa-miR-4717-3p hsa-miR-4721 hsa-miR-4722-5p hsa-miR-4725-3p hsa-miR-4725-5p hsa-miR-4726-3p hsa-miR-4728-5p hsa-miR-4729 hsa-miR-4733-3p hsa-miR-4735-3p hsa-miR-4736 hsa-miR-4742-5p hsa-miR-4745-3p hsa-miR-4747-3p hsa-miR-4748 hsa-miR-4749-3p hsa-miR-4755-5p
hsa-miR-4756-3p hsa-miR-4763-3p hsa-miR-4768-3p hsa-miR-4771 hsa-miR-4776-3p hsa-miR-4779 hsa-miR-4786-5p hsa-miR-4789-5p hsa-miR-4793-3p hsa-miR-4795-5p hsa-miR-4796-3p hsa-miR-4797-5p hsa-miR-483-3p hsa-miR-484 hsa-miR-485-5p hsa-miR-491-5p hsa-miR-493-3p hsa-miR-496 hsa-miR-499a-5p hsa-miR-5001-5p hsa-miR-5003-3p hsa-miR-5003-5p hsa-miR-5006-3p hsa-miR-5007-3p hsa-miR-500a-3p
hsa-miR-500a-5p hsa-miR-500b-3p hsa-miR-5010-3p hsa-miR-5011-3p hsa-miR-504-5p hsa-miR-505-3p hsa-miR-505-5p hsa-miR-506-3p hsa-miR-506-5p hsa-miR-508-5p hsa-miR-5088-5p hsa-miR-5089-5p hsa-miR-509-3p hsa-miR-513b-3p hsa-miR-513c-5p hsa-miR-514b-5p hsa-miR-518c-3p hsa-miR-5192 hsa-miR-5193 hsa-miR-5196-3p hsa-miR-5197-3p hsa-miR-5197-5p hsa-miR-519a-3p hsa-miR-519b-3p hsa-miR-519c-3p
hsa-miR-519d-3p hsa-miR-520g-3p hsa-miR-520h hsa-miR-522-3p hsa-miR-526b-3p hsa-miR-526b-5p hsa-miR-541-3p hsa-miR-542-3p hsa-miR-543 hsa-miR-545-3p hsa-miR-545-5p hsa-miR-548a-5p hsa-miR-548ab hsa-miR-548ad-5p hsa-miR-548ae-5p hsa-miR-548ah-5p hsa-miR-548ak hsa-miR-548am-5p hsa-miR-548ap-5p hsa-miR-548aq-5p hsa-miR-548ar-5p hsa-miR-548as-5p hsa-miR-548at-5p hsa-miR-548au-5p hsa-miR-548av-5p
hsa-miR-548ay-5p hsa-miR-548b-5p hsa-miR-548bb-5p hsa-miR-548c-5p hsa-miR-548d-5p hsa-miR-548h-5p hsa-miR-548i hsa-miR-548j-5p hsa-miR-548k hsa-miR-548l hsa-miR-548o-5p hsa-miR-548p hsa-miR-548s hsa-miR-548w hsa-miR-548y hsa-miR-550a-3p hsa-miR-552-5p hsa-miR-556-5p hsa-miR-5580-3p hsa-miR-5582-5p hsa-miR-5587-3p hsa-miR-559 hsa-miR-561-3p hsa-miR-5680 hsa-miR-5682
hsa-miR-5693 hsa-miR-5696 hsa-miR-5702 hsa-miR-5703 hsa-miR-571 hsa-miR-572 hsa-miR-579-3p hsa-miR-584-5p hsa-miR-585-3p hsa-miR-590-3p hsa-miR-592 hsa-miR-597-5p hsa-miR-605-5p hsa-miR-6074 hsa-miR-6077 hsa-miR-6078 hsa-miR-608 hsa-miR-6089 hsa-miR-610 hsa-miR-612 hsa-miR-6126 hsa-miR-6127 hsa-miR-6129 hsa-miR-6130 hsa-miR-6133
hsa-miR-6134 hsa-miR-615-3p hsa-miR-619-5p hsa-miR-620 hsa-miR-622 hsa-miR-623 hsa-miR-624-3p hsa-miR-630 hsa-miR-638 hsa-miR-641 hsa-miR-6499-3p hsa-miR-650 hsa-miR-6500-3p hsa-miR-6502-3p hsa-miR-6504-3p hsa-miR-6505-5p hsa-miR-6506-5p hsa-miR-6508-5p hsa-miR-651-3p hsa-miR-6511a-5p hsa-miR-6512-3p hsa-miR-6516-5p hsa-miR-652-3p hsa-miR-654-5p hsa-miR-656-3p
hsa-miR-660-3p hsa-miR-661 hsa-miR-663a hsa-miR-664b-3p hsa-miR-665 hsa-miR-671-5p hsa-miR-6715b-5p hsa-miR-6720-5p hsa-miR-6721-5p hsa-miR-6722-3p hsa-miR-6729-5p hsa-miR-6731-5p hsa-miR-6735-5p hsa-miR-6746-5p hsa-miR-6749-3p hsa-miR-6751-5p hsa-miR-6752-3p hsa-miR-6752-5p hsa-miR-6756-5p hsa-miR-6758-3p hsa-miR-6759-3p hsa-miR-6760-5p hsa-miR-6763-5p hsa-miR-6764-5p hsa-miR-6766-5p
hsa-miR-6770-3p hsa-miR-6771-5p hsa-miR-6776-3p hsa-miR-6778-5p hsa-miR-6779-5p hsa-miR-6780a-5p hsa-miR-6780b-5p hsa-miR-6785-5p hsa-miR-6786-5p hsa-miR-6790-3p hsa-miR-6791-5p hsa-miR-6797-5p hsa-miR-6798-5p hsa-miR-6799-3p hsa-miR-6799-5p hsa-miR-6801-3p hsa-miR-6803-5p hsa-miR-6805-5p hsa-miR-6807-5p hsa-miR-6808-3p hsa-miR-6808-5p hsa-miR-6810-3p hsa-miR-6817-3p hsa-miR-6823-5p hsa-miR-6825-5p
hsa-miR-6829-5p hsa-miR-6835-5p hsa-miR-6840-3p hsa-miR-6842-5p hsa-miR-6844 hsa-miR-6846-5p hsa-miR-6848-5p hsa-miR-6849-3p hsa-miR-6859-5p hsa-miR-6864-5p hsa-miR-6865-3p hsa-miR-6868-5p hsa-miR-6871-3p hsa-miR-6873-3p hsa-miR-6876-5p hsa-miR-6879-3p hsa-miR-6879-5p hsa-miR-6880-5p hsa-miR-6881-3p hsa-miR-6882-5p hsa-miR-6883-5p hsa-miR-6884-3p hsa-miR-6884-5p hsa-miR-6888-5p hsa-miR-6891-5p
hsa-miR-6893-5p hsa-miR-6894-5p hsa-miR-7-5p hsa-miR-708-5p hsa-miR-7106-5p hsa-miR-7110-3p hsa-miR-7110-5p hsa-miR-7150 hsa-miR-7151-3p hsa-miR-7153-3p hsa-miR-7154-3p hsa-miR-7155-3p hsa-miR-7156-3p hsa-miR-7157-5p hsa-miR-7160-5p hsa-miR-758-3p hsa-miR-758-5p hsa-miR-762 hsa-miR-765 hsa-miR-766-3p hsa-miR-766-5p hsa-miR-767-5p hsa-miR-7703 hsa-miR-7843-3p hsa-miR-7843-5p
hsa-miR-7847-3p hsa-miR-7850-5p hsa-miR-7976 hsa-miR-7977 hsa-miR-8054 hsa-miR-8055 hsa-miR-8067 hsa-miR-8070 hsa-miR-8071 hsa-miR-8085 hsa-miR-874-3p hsa-miR-877-3p hsa-miR-877-5p hsa-miR-892c-5p hsa-miR-92a-1-5p hsa-miR-92a-2-5p hsa-miR-92a-3p hsa-miR-92b-3p hsa-miR-93-3p hsa-miR-93-5p hsa-miR-935 hsa-miR-937-5p hsa-miR-939-3p hsa-miR-939-5p hsa-miR-940
hsa-miR-941 hsa-miR-944 hsa-miR-95-5p hsa-miR-98-3p
